Gene set: Sickle cell anemia
Species: Homo sapiens
Database: Enrichr library Rare Diseases GeneRIF ARCHS4 Predictions
Set type: genes associated with a disease
Resource: https://www.ncbi.nlm.nih.gov/gene/about-generif

Genes (200):
ABCD1, ACSL1, ADORA2A, ALB, AMPD3, ANO6, ANXA11, APOC1, APOH, ARAP1, ARHGAP31, ARPC1B, ASGR2, BCL2L1, BCL3, C1QA, C1QC, C1RL, C2, C3, C4A, C8A, C8B, CCR5, CCRL2,
CD274, CD4, CD40, CD68, CEBPB, CFB, CHMP4B, CPB2, CREG1, CTDSP1, CTSA, CTSB, CTSD, CTSZ, CXCL16, CXCL3, CYP27A1, DHX58, DRAM1, EFHD2, EHBP1L1, EHD1, ELF4, ELL, EMILIN2,
ENG, F11, FCER1G, FCGRT, FERMT3, FGL1, FLVCR2, FOSL2, FTL, FURIN, GAA, GBP2, GK, GNAI2, GNS, GPR84, GRAMD1A, GRINA, GRN, H6PD, HCK, HELZ2, HEXB, HGD, HLA-A,
ICAM1, IER3, IFNGR2, IKBKG, IL10RA, IL13RA1, IL1RN, IRAK2, ISY1-RAB43, ITIH1, ITIH3, ITIH4, KHNYN, LACTB, LAMP1, LGALS9, LILRB2, LILRB4, LILRB5, LITAF, LRG1, LRP10, MAN2B1, MAP2K3, MAPKAPK2,
MAT1A, METRNL, MGAT1, MMP19, MOB3C, MPP1, MSC, MVP, MYO9B, NCOA4, NFKB2, NINJ1, NPL, NUCB1, OGFR, OSCAR, OSGIN1, PAH, PARP10, PARP12, PDGFB, PFKFB3, PIK3R5, PILRA, PIM3,
PLAUR, PLEKHO2, PLXND1, PML, PPP1R18, PRKCD, PROC, PSAP, PSTPIP2, PTPN1, PXDC1, RAB5C, RAB7B, RELB, RHOG, RILP, RIPK1, RNF19B, RXRA, SBNO2, SDF4, SELENOP, SERPINA1, SERPINF2, SIGLEC1,
SIGLEC9, SIRPA, SLAMF7, SLC15A3, SLC16A3, SLC2A6, SLC43A2, SOCS3, SPHK1, SPI1, SPSB1, SQOR, SRC, STAB1, STAT5A, STAT6, STK40, STOM, STX11, STXBP2, TAP1, TBC1D2B, TCIRG1, TGFB1, TGFBR2,
TGOLN2, TICAM1, TLN1, TLR2, TMBIM1, TMEM127, TMEM140, TNFAIP2, TNFRSF14, TNFRSF1A, TNFRSF1B, TNIP1, TOM1, TPP1, TRAF1, TRIM25, TRIP10, TYMP, UNC93B1, USP12, VASP, VNN1, WDR1, WDR81, ZC3H12A
